digitoxin
Homo sapiens, DSigDB

Evidence: approved drug, PubChem bioassay activity

Targets (32):
- STAT3 (signal transducer and activator of transcription 3): IC50 0.7 uM
- ATP1B3 (ATPase Na+/K+ transporting subunit beta 3)
- APP (amyloid beta precursor protein)
- STK33 (serine/threonine kinase 33)
- IL1B (interleukin 1 beta)
- INS (insulin)
- ESR1 (estrogen receptor 1): ER Potency (uM) 0.43547 uM; Potency 0.5482 uM
- SLC6A3 (solute carrier family 6 member 3)
- NOD1 (nucleotide binding oligomerization domain containing 1)
- SMAD3 (SMAD family member 3): Potency 1.2589 uM
- KLF5 (KLF transcription factor 5)
- ATP1A3 (ATPase Na+/K+ transporting subunit alpha 3)
- TDP1 (tyrosyl-DNA phosphodiesterase 1): Potency 0.206 uM; Potency 0.2909 uM; Potency 0.2986 uM
- NR3C1 (nuclear receptor subfamily 3 group C member 1): Potency 0.3548 uM; Potency 0.4253 uM
- NFE2L2 (NFE2 like bZIP transcription factor 2): Potency 0.0164 uM
- ATP1A4 (ATPase Na+/K+ transporting subunit alpha 4)
- ATAD5 (ATPase family AAA domain containing 5): Potency 0.1458 uM
- TNFSF10 (TNF superfamily member 10)
- GMNN (geminin DNA replication inhibitor): Potency 0.0651 uM; Potency 0.206 uM
- ATP1A2 (ATPase Na+/K+ transporting subunit alpha 2)
- ATP1A1 (ATPase Na+/K+ transporting subunit alpha 1)
- FXYD2 (FXYD domain containing ion transport regulator 2)
- PTBP1 (polypyrimidine tract binding protein 1)
- ATP1B1 (ATPase Na+/K+ transporting subunit beta 1)
- NOD2 (nucleotide binding oligomerization domain containing 2)
- IDH1 (isocitrate dehydrogenase (NADP(+)) 1): Potency 0.206 uM
- NPY1R (neuropeptide Y receptor Y1)
- ATP1B2 (ATPase Na+/K+ transporting subunit beta 2)
- AR (androgen receptor): Ratio Potency (uM) 0.0247039 uM; Ratio Potency (uM) 0.0459192 uM; Potency 0.1238 uM; Potency 0.4253 uM
- TOP2B (DNA topoisomerase II beta)
- NPY2R (neuropeptide Y receptor Y2)
- TP53 (tumor protein p53): Ratio Potency (uM) 0.0154511 uM
